Organism: Homo sapiens
Source: PanelApp Australia gene panels (green: diagnostic grade; amber: borderline; red: low evidence)

Genes on the panel (67):
- ADA2 (adenosine deaminase 2): green, (biallelic; Vasculitis, autoinflammation, immunodeficiency, and hematologic defects syndrome MIM#615688; common variable immunodeficiency) PMID:26922074 PMID:29963054
- AICDA (activation induced cytidine deaminase): green, (biallelic; Immunodeficiency with hyper-IgM, type 2, MIM# 605258) PMID:11007475
- ARHGEF1 (Rho guanine nucleotide exchange factor 1): amber, (biallelic; Immunodeficiency 62, MIM#618459) PMID:32048120 PMID:30521495
- ATP6AP1 (ATPase H+ transporting accessory protein 1): green, (x-linked; Immunodeficiency 47, MIM# 300972; Hepatopathy) PMID:27231034
- BCAS2 (BCAS2 pre-mRNA processing factor): red, (monoallelic; Hyper IgM syndrome, MONDO:0003947, BCAS2-related) PMID:40585763
- BLK (BLK proto-oncogene, Src family tyrosine kinase): red, (monoallelic; Common variable immunodeficiency, MONDO:0015517) PMID:25926555
- BLNK (B cell linker): green, (biallelic; Agammaglobulinaemia 4, MIM# 613502) PMID:10583958 PMID:32194234
- BTK (Bruton tyrosine kinase): green, (x-linked; Agammaglobulinaemia, X-linked 1, MIM# 300755; Isolated growth hormone deficiency, type III, with agammaglobulinaemia, MIM# 307200) PMID:8013627 PMID:7849697
- CARD11 (caspase recruitment domain family member 11): green, (unknown)
- CD19 (CD19 molecule): green, (biallelic; Immunodeficiency, common variable, 3, MIM# 613493) PMID:16672701 PMID:17882224
- CD27 (CD27 molecule): green, (biallelic; Lymphoproliferative syndrome 2; CD27-deficiency MIM# 615122) PMID:22197273 PMID:22801960
- CD79A (CD79a molecule): green, (biallelic; Agammaglobulinaemia 3, MIM#613501) PMID:29335801 PMID:31696364
- CD79B (CD79b molecule): green, (biallelic; Agammaglobulinaemia 6, MIM# 612692) PMID:17709424 PMID:17675462
- CD81 (CD81 molecule): green, (biallelic; Immunodeficiency, common variable, 6, MIM# 613496) PMID:20237408 PMID:35849269
- CR2 (complement C3d receptor 2): green, (biallelic; Immunodeficiency, common variable, 7, MIM# 614699) PMID:22035880 PMID:26325596
- CTLA4 (cytotoxic T-lymphocyte associated protein 4): green, (monoallelic; Autoimmune lymphoproliferative syndrome, type V, MIM# 616100) PMID:25213377 PMID:25329329
- CTNNBL1 (catenin beta like 1): amber, (biallelic; common variable immunodeficiency MONDO:0015517) PMID:23343763 PMID:32484799
- CXCR4 (C-X-C motif chemokine receptor 4): green, (unknown)
- DNMT3B (DNA methyltransferase 3 beta): green, (unknown)
- FNIP1 (folliculin interacting protein 1): green, (biallelic; Hypertrophic Cardiomyopathy; Primary Immunodeficiency)
- ICOS (inducible T cell costimulator): green, (biallelic; Immunodeficiency, common variable, 1 MIM# 607594; recurrent bacterial respiratory/gastrointestinal infections) PMID:12577056 PMID:15507387
- IGHM (immunoglobulin heavy constant mu): green, (biallelic; Agammaglobulinemia 1, MIM#	601495) PMID:12370281 PMID:8890099
- IGKC (immunoglobulin kappa constant): amber, (biallelic; recurrent infections associated with rare immunoglobulin isotypes deficiency MONDO:0013576)
- IGLL1 (immunoglobulin lambda like polypeptide 1): green, (biallelic; Agammaglobulinaemia 2, MIM# 613500) PMID:9419212 PMID:25502423
- IKZF1 (IKAROS family zinc finger 1): green, (monoallelic; Immunodeficiency, common variable, 13, MIM#	616873; Low IgG, IgA, IgM, low or normal B cells) PMID:21548011 PMID:26981933
- INO80 (INO80 complex ATPase subunit): amber, (biallelic; Primary immunodeficiency, MONDO:0003778) PMID:25312759
- IRF2BP2 (interferon regulatory factor 2 binding protein 2): green, (monoallelic; Immunodeficiency, common variable, 14, MIM#	617765) PMID:27016798 PMID:32048120
- KARS1 (lysyl-tRNA synthetase 1): green, (biallelic; leukoencephalopathy, progressive, infantile-onset, with or without deafness MONDO:0030893) PMID:37770806
- LRBA (LPS responsive beige-like anchor protein): green, (biallelic; Immunodeficiency, common variable, 8, with autoimmunity MIM#614700) PMID:22608502 PMID:32506362
- MAP3K14 (mitogen-activated protein kinase kinase kinase 14): green, (unknown; Immunodeficiency 112, MIM# 620449) PMID:29230214 PMID:11251123
- MOGS (mannosyl-oligosaccharide glucosidase): green, (biallelic; Congenital disorder of glycosylation, type IIb, MIM# 606056) PMID:31925597 PMID:30587846
- MS4A1 (membrane spanning 4-domains A1): amber, (biallelic; Immunodeficiency, common variable, 5, MIM# 613495) PMID:20038800
- MSH6 (mutS homolog 6): red, (biallelic; Mismatch repair cancer syndrome 3 MIM#619097; constitutional mismatch repair deficiency) PMID:22250089 PMID:32048120
- NFKB1 (nuclear factor kappa B subunit 1): green, (monoallelic; Immunodeficiency, common variable, 12 MIM# 616576; Normal-low IgG, IgA, IgM) PMID:26279205 PMID:32278790
- NFKB2 (nuclear factor kappa B subunit 2): green, (monoallelic; Immunodeficiency, common variable, 10 MIM# 615577; Low serum IgG, IgA, IgM) PMID:24140114 PMID:24888602
- NFKBID (NFKB inhibitor delta): red, (unknown) PMID:26973645 PMID:25347393
- OAS1 (2'-5'-oligoadenylate synthetase 1): green, (monoallelic; Immunodeficiency 100 with pulmonary alveolar proteinosis and hypogammaglobulinaemia, MIM#618042) PMID:29455859
- PAX5 (paired box 5): amber, (biallelic; Neurodevelopmental disorder MONDO:0700092, PAX5-related; Hypogammaglobulinaemia)
- PIK3CD (phosphatidylinositol-4,5-bisphosphate 3-kinase catalytic subunit delta): green, (both monoallelic and biallelic; Immunodeficiency 14, MIM# 615513) PMID:24136356 PMID:30018075
- PIK3CG (phosphatidylinositol-4,5-bisphosphate 3-kinase catalytic subunit gamma): amber, (biallelic; Immunodeficiency 97 with autoinflammation, MIM# 619802; Humoral deficiency)
- PIK3R1 (phosphoinositide-3-kinase regulatory subunit 1): green, (unknown)
- PLCG2 (phospholipase C gamma 2): green, (monoallelic; Common variable immunodeficiency; Autoinflammation, antibody deficiency, and immune dysregulation syndrome MIM#614878) PMID:31853824 PMID:32671674
- POU2AF1 (POU class 2 homeobox associating factor 1): amber, (biallelic; Agammaglobulinaemia, MONDO:0015977, POU2AF1-related)
- PRKCD (protein kinase C delta): green, (biallelic; Autoimmune lymphoproliferative syndrome, type III, MIM# 615559; CVID 9) PMID:23319571 PMID:23666743
- PTEN (phosphatase and tensin homolog): green, (monoallelic; PTEN hamartoma tumor syndrome MONDO:0017623) PMID:30504085 PMID:33532886
- RAC2 (Rac family small GTPase 2): green, (monoallelic; SCID; recurrent bacterial and viral infections) PMID:32198141 PMID:31919089
- SEC61A1 (SEC61 translocon subunit alpha 1): green, (monoallelic; Hyperuricemic nephropathy, familial juvenile, 4, MIM#	617056; Immunodeficiency, common variable, 15, MIM#	620670) PMID:27392076 PMID:28782633
- SENP7 (SUMO specific peptidase 7): green, (biallelic; Arthrogryposis multiplex congenita, MONDO:0015168, SENP7-related) PMID:38972567
- SH2D1A (SH2 domain containing 1A): green, (unknown)
- SH3KBP1 (SH3 domain containing kinase binding protein 1): amber, (x-linked; Immunodeficiency 61, MIM#	300310) PMID:29636373 PMID:21708930
- SKIC2 (SKI2 subunit of superkiller complex): green, (biallelic; Trichohepatoenteric syndrome 2, MIM#614602) PMID:22444670
- SKIC3 (SKI3 subunit of superkiller complex): green, (unknown)
- SLC39A7 (solute carrier family 39 member 7): green, (biallelic; Agammaglobulinaemia 9, autosomal recessive, MIM# 619693; Antibody deficiency) PMID:30718914
- SOCS1 (suppressor of cytokine signaling 1): green, (monoallelic; Autoinflammatory syndrome, familial, with or without immunodeficiency, MIM# 619375; Common variable immunodeficiency) PMID:32499645 PMID:10490099
- SP110 (SP110 nuclear body protein): green, (unknown)
- SPI1 (Spi-1 proto-oncogene): green, (monoallelic; Agammaglobulinaemia 10, autosomal dominant, MIM# 619707) PMID:33951726
- TCF3 (transcription factor 3): green, (both monoallelic and biallelic; Agammaglobulinaemia 8, autosomal dominant, MIM# 616941; Agammaglobulinaemia 8B, autosomal recessive, MIM# 619824) PMID:24216514 PMID:28532655
- TNFRSF13B (TNF receptor superfamily member 13B): green, (other; Immunodeficiency, common variable, 2, MIM# 240500) PMID:17392798 PMID:16007086
- TNFRSF13C (TNF receptor superfamily member 13C): amber, (biallelic; Immunodeficiency, common variable, 4, MIM# 613494) PMID:19666484 PMID:26613719
- TNFSF12 (TNF superfamily member 12): red, (monoallelic; Inborn error of immunity, MONDO:0003778, TNFSF12-related) PMID:23493554 PMID:32048120
- TNFSF13 (TNF superfamily member 13): red, (biallelic; Hypogammaglobulinaemia, MONDO:0015977, TNSF13-related)
- TOP2B (DNA topoisomerase II beta): green, (monoallelic; B-cell immunodeficiency, distal limb anomalies, and urogenital malformations, MIM# 609296; Antibody deficiency) PMID:31409799
- TRNT1 (tRNA nucleotidyl transferase 1): green, (unknown)
- UNG (uracil DNA glycosylase): green, (unknown)
- WAS (WASP actin nucleation promoting factor): green, (unknown)
- WIPF1 (WAS/WASL interacting protein family member 1): green, (biallelic; Wiskott-Aldrich syndrome 2 MIM# 614493; Reduced T cells) PMID:22231303 PMID:27742395
- XIAP (X-linked inhibitor of apoptosis): green, (x-linked; Lymphoproliferative syndrome, X-linked, 2, MIM# 300635) PMID:22228567 PMID:25943627

Panel: Predominantly Antibody Deficiency
This panel contains genes that cause predominantly antibody deficiency, including: - Agammaglobulinemia - Severe Reduction in All Serum Immunoglobulin Isotypes with Profoundly Decreased or Absent B Cells, Agammaglobulinemia - CVID Phenotype - Severe Reduction in at Least 2 Serum Immunoglobulin Isotypes with Normal or Low Number of B Cells, CVID Phenotype - Severe Reduction in Serum IgG and IgA with Normal/Elevated IgM and Normal Numbers of B cells, Hyper IgM - Isotype, Light Chain, or Functional Deficiencies with Generally Normal Numbers of B Cells Updated with the July 2024 International Union of Immunological Societies Inborn Errors of Immunity Committee classifications. This panel was originally developed for the Melbourne Genomics Immunology Flagship by Dr Vanessa Bryant (Walter and Eliza Hall Institute) and Dr Charlotte Slade (Royal Melbourne Hospital).
Parent terms: is a Immunological disorders
